microRNA set: Early-stage lung carcinoma
Species: Homo sapiens
Database: miEAA, MNDR precursor

microRNAs (2):
- hsa-mir-210
- hsa-mir-206
